Organism: Canis lupus familiaris
Source: Gene Ontology annotations
Aspect: biological process
Evidence codes: IEA electronic annotation

Genes annotated directly (3):
- ASIC3 (acid sensing ion channel subunit 3): involved in, IEA
- PKD1L3 (polycystin 1 like 3, transient receptor potential channel interacting): involved in, IEA
- PKD2L1 (polycystin 2 like 1, transient receptor potential cation channel): involved in, IEA

GO term: sensory perception of sour taste
The series of events required to receive a sour taste stimulus, convert it to a molecular signal, and recognize and characterize the signal. This is a neurological process.
Identifier: GO:0050915
Synonyms: sour taste perception
Parent terms: is a sensory perception of taste
Child terms with annotated genes: detection of chemical stimulus involved in sensory perception of sour taste (1)
